GW572399X
Homo sapiens, DSigDB

Evidence: kinase inhibitor profiling, GSK panel

Targets (2):
- CDK2 (cyclin dependent kinase 2): -8.84% of control activity at 1uM; 13.21% of control activity at 1uM
- KIT (KIT proto-oncogene, receptor tyrosine kinase): 11.43% of control activity at 1uM
